microRNA set: platelet-derived growth factor receptor-alpha signaling pathway (GO:0035790)
Species: Homo sapiens
Database: miEAA, GO Annotations indirect mature

microRNAs (74):
hsa-let-7b-5p, hsa-let-7d-5p, hsa-miR-105-5p, hsa-miR-1233-5p, hsa-miR-1273h-5p, hsa-miR-129-5p, hsa-miR-130a-3p, hsa-miR-130b-3p, hsa-miR-130b-5p, hsa-miR-139-3p, hsa-miR-140-5p, hsa-miR-143-3p, hsa-miR-146b-5p, hsa-miR-149-3p, hsa-miR-181a-5p, hsa-miR-1827, hsa-miR-1910-3p, hsa-miR-203a-5p, hsa-miR-218-5p, hsa-miR-221-3p, hsa-miR-2276-3p, hsa-miR-26b-5p, hsa-miR-298, hsa-miR-29b-3p, hsa-miR-30b-3p,
hsa-miR-3153, hsa-miR-34a-5p, hsa-miR-34c-5p, hsa-miR-3612, hsa-miR-3689a-3p, hsa-miR-3689b-3p, hsa-miR-3689c, hsa-miR-455-3p, hsa-miR-4668-5p, hsa-miR-4719, hsa-miR-4728-5p, hsa-miR-4753-3p, hsa-miR-4768-5p, hsa-miR-4772-3p, hsa-miR-483-5p, hsa-miR-514a-3p, hsa-miR-514b-3p, hsa-miR-544a, hsa-miR-548ae-3p, hsa-miR-548ah-3p, hsa-miR-548aj-3p, hsa-miR-548am-3p, hsa-miR-548aq-3p, hsa-miR-548j-3p, hsa-miR-548x-3p,
hsa-miR-5582-3p, hsa-miR-628-5p, hsa-miR-630, hsa-miR-650, hsa-miR-6511a-5p, hsa-miR-6733-5p, hsa-miR-6739-5p, hsa-miR-6746-5p, hsa-miR-6778-5p, hsa-miR-6779-5p, hsa-miR-6780a-5p, hsa-miR-6785-5p, hsa-miR-6799-5p, hsa-miR-6809-3p, hsa-miR-6817-3p, hsa-miR-6833-3p, hsa-miR-6873-3p, hsa-miR-6883-5p, hsa-miR-6885-3p, hsa-miR-7106-5p, hsa-miR-7110-3p, hsa-miR-7853-5p, hsa-miR-8075, hsa-miR-8485
